# MP_ABNORMAL_CRYPTS_OF_LIEBERKUHN_MORPHOLOGY

Organism: Mus musculus
Source: MSigDB 2026.2.Mm, Mammalian Phenotype Ontology

any structural anomaly of the tubular intestinal glands found in the mucosal membranes

Members (118):
- Abcb1a (ATP-binding cassette, sub-family B member 1A)
- Adamts18 (ADAM metallopeptidase with thrombospondin type 1 motif 18)
- Agr2 (anterior gradient 2)
- Akr1b8 (aldo-keto reductase family 1, member B8)
- Ap1m2 (adaptor protein complex AP-1, mu 2 subunit)
- Apc (APC, WNT signaling pathway regulator)
- Atg16l1 (autophagy related 16 like 1)
- B3gnt6 (UDP-GlcNAc:betaGal beta-1,3-N-acetylglucosaminyltransferase 6)
- B4galt1 (UDP-Gal:betaGlcNAc beta 1,4- galactosyltransferase, polypeptide 1)
- Bcl2 (B cell leukemia/lymphoma 2)
- Bdnf (brain derived neurotrophic factor)
- Btbd8 (BTB domain containing 8)
- Btnl2 (butyrophilin-like 2)
- Car9
- Cbfa2t2 (CBFA2/RUNX1 translocation partner 2)
- Cftr (CF transmembrane conductance regulator)
- Cldn15 (claudin 15)
- Ctsd (cathepsin D)
- Cyrib (CYFIP related Rac1 interactor B)
- E2f4 (E2F transcription factor 4)
- Ednrb (endothelin receptor type B)
- Ehf (ets homologous factor)
- Enpp7 (ectonucleotide pyrophosphatase/phosphodiesterase 7)
- Epcam (epithelial cell adhesion molecule)
- Ephb2 (Eph receptor B2)
- Esr2 (estrogen receptor 2 (beta))
- Fam3d (FAM3 metabolism regulating signaling molecule D)
- Fem1a (fem 1 homolog a)
- Fen1 (flap structure specific endonuclease 1)
- Fgf10 (fibroblast growth factor 10)
- Fgf9 (fibroblast growth factor 9)
- Folr1 (folate receptor alpha)
- Foxl1 (forkhead box L1)
- Foxp3 (forkhead box P3)
- Fpr2 (formyl peptide receptor 2)
- Fzd5 (frizzled class receptor 5)
- Gata6os (GATA binding protein 6, opposite strand)
- Gatm (glycine amidinotransferase (L-arginine:glycine amidinotransferase))
- Gfus (GDP-L-fucose synthase)
- Gimap5 (GTPase, IMAP family member 5)
- Gnai2 (G protein subunit alpha i2)
- Gpa33 (glycoprotein A33 transmembrane)
- Gpx1 (glutathione peroxidase 1)
- Guca2a (guanylate cyclase activator 2a (guanylin))
- Hdac2 (histone deacetylase 2)
- Hprt1 (hypoxanthine phosphoribosyltransferase 1)
- Htr2a (5-hydroxytryptamine (serotonin) receptor 2A)
- Igf2bp1 (insulin-like growth factor 2 mRNA binding protein 1)
- Il10 (interleukin 10)
- Il10rb (interleukin 10 receptor, beta)
- Il17re (interleukin 17 receptor E)
- Il2 (interleukin 2)
- Il22 (interleukin 22)
- Il25 (interleukin 25)
- Il4ra (interleukin 4 receptor, alpha)
- Klf4 (Kruppel-like transcription factor 4 (gut))
- Klf5 (Kruppel-like transcription factor 5)
- Kras (Kras proto-oncogene, GTPase)
- Lep (leptin)
- Lpo (lactoperoxidase)
- Ltbp4 (latent transforming growth factor beta binding protein 4)
- Lypd8 (LY6/PLAUR domain containing 8)
- Mcm2 (minichromosome maintenance complex component 2)
- Mex3a (mex3 RNA binding family member A)
- Misp (mitotic spindle positioning)
- Muc13 (mucin 13, epithelial transmembrane)
- Muc2 (mucin 2)
- Myc (Myc proto-oncogene, bHLH transcription factor)
- Ndst4 (N-deacetylase/N-sulfotransferase (heparin glucosaminyl) 4)
- Nfil3 (nuclear factor, interleukin 3, regulated)
- Nkx2-3 (NK2 homeobox 3)
- Nlrp6 (NLR family, pyrin domain containing 6)
- Nr5a2 (nuclear receptor subfamily 5, group A, member 2)
- Nrip1 (nuclear receptor interacting protein 1)
- Nuak2 (NUAK family, SNF1-like kinase, 2)
- Nup35 (nucleoporin 35)
- Pglyrp1 (peptidoglycan recognition protein 1)
- Pglyrp2 (peptidoglycan recognition protein 2)
- Pglyrp3 (peptidoglycan recognition protein 3)
- Pglyrp4 (peptidoglycan recognition protein 4)
- Pik3cd (phosphatidylinositol-4,5-bisphosphate 3-kinase catalytic subunit delta)
- Polg (polymerase (DNA directed), gamma)
- Pot1a (protection of telomeres 1A)
- Pot1b (protection of telomeres 1B)
- Ppargc1a (peroxisome proliferative activated receptor, gamma, coactivator 1 alpha)
- Prkdc (protein kinase, DNA activated, catalytic polypeptide)
- Ptgs1 (prostaglandin-endoperoxide synthase 1)
- Pycard (PYD and CARD domain containing)
- Rc3h1 (RING CCCH (C3H) domains 1)
- Rnase4 (ribonuclease, RNase A family 4)
- Runx3 (runt related transcription factor 3)
- Sav1 (salvador family WW domain containing 1)
- Sec23b (SEC23 homolog B, COPII coat complex component)
- Sgo1 (shugoshin 1)
- Slc12a2 (solute carrier family 12, member 2)
- Slc19a1 (solute carrier family 19 (folate transporter), member 1)
- Slc26a3 (solute carrier family 26, member 3)
- Slc6a4 (solute carrier family 6 (neurotransmitter transporter, serotonin), member 4)
- Slc9a8 (solute carrier family 9 (sodium/hydrogen exchanger), member 8)
- Spdef (SAM pointed domain containing ets transcription factor)
- Stx2 (syntaxin 2)
- Tcf7l2 (transcription factor 7 like 2, T cell specific, HMG box)
- Ten1 (TEN1 telomerase capping complex subunit)
- Tert (telomerase reverse transcriptase)
- Tff2 (trefoil factor 2 (spasmolytic protein 1))
- Tlr2 (toll-like receptor 2)
- Tmem132a (transmembrane protein 132A)
- Tmem258 (transmembrane protein 258)
- Tmpo (thymopoietin)
- Trp53inp1 (transformation related protein 53 inducible nuclear protein 1)
- Ttll3 (tubulin tyrosine ligase-like family, member 3)
- Tvp23b (trans-golgi network vesicle protein 23B)
- Usp22 (ubiquitin specific peptidase 22)
- Vdr (vitamin D (1,25-dihydroxyvitamin D3) receptor)
- Was (Wiskott-Aldrich syndrome)
- Wipf1 (WAS/WASL interacting protein family, member 1)
- Yipf6 (Yip1 domain family, member 6)
- Zranb1 (zinc finger, RAN-binding domain containing 1)

Exact source: MP:0000490
